Organism: Saccharomyces cerevisiae
Source: TFLink, small- and large-scale evidence

Targets (55):
ACS1, ADH2, ADP1, ADR1, AHA1, ANB1, ANP1, APJ1, ATG41, ATO3, BMH1, BUD7, CAT2, CHC1, CUR1, CYC1, DCP2, EFT1, FBP1, FES1, FLC2, HOR7, HSP104, HSP42, HSP78,
HSP82, HYP2, IXR1, LST8, MBF1, MDH2, MLS1, MTC7, OLA1, OLE1, PCK1, PGK1, POX1, RPN4, RRN11, SDS23, SER3, SIS1, SIT4, SPO24, SSE1, STI1, STP4, TEF1, TKL2,
TRM13, UBI4, UBP15, YAR1, ZPR1

Transcription factor: SPT7 (SAGA histone acetyltransferase complex subunit SPT7)
